# GOBP_REGULATION_OF_CELL_JUNCTION_ASSEMBLY

Organism: Mus musculus
Source: MSigDB 2026.2.Mm, GO biological process

regulation of cell junction assembly

Members (317):
Abi3, Abi3bp, Abl1, Ace, Ace2, Actg1, Actr3, Acvrl1, Adgrl1, Adnp, Afdn, Agrn, Agt, Ankrd28, Aplnr, Apod, App, Arf6, Arhgap12, Arhgap32, Arhgap33, Arhgap4, Arhgap6, Arhgef15, Asic1,
Asic2, Bdnf, Bhlhb9, Camsap3, Capn2, Carmil3, Caskin1, Cav1, Cbln1, Cbln2, Cc2d1a, Ccdc141, Cdkl5, Cfl1, Chd4, Chrnb2, Clasp1, Clasp2, Cldn1, Cldn5, Clstn1, Clstn2, Clstn3, Cntnap2, Col16a1,
Colq, Coro1c, Cpeb3, Crb3, Cript, Crmp1, Crtac1, Ctnnb1, Cttn, Cul5, Cux2, Cyfip2, Dapk3, Dclk1, Dcx, Dkk1, Dlc1, Dlg4, Dlg5, Dmtn, Dnm3, Dock1, Dock10, Dock4, Dpysl2,
Dsg3, Dusp22, Dusp3, Eef2k, Efna5, Efnb3, Eif4g1, Elavl2, Elmo1, Enpp2, Epb41l5, Epha2, Epha3, Epha7, Ephb1, Ephb2, Ephb3, Exoc7, F11r, Fam107a, Farp1, Fermt2, Fgfr1, Flrt2, Fmn1,
Fzd1, Fzd5, Gdf2, Ghrl, Ghsr, Gja1, Gna13, Gpbar1, Gpc4, Gpm6b, Grem1, Grid2, Grin1, Gsk3b, Hopx, Hrg, Htr4, Icam5, Iglon5, Igsf11, Ikbkb, Il17a, Il1b, Il1rap, Il1rapl1,
Il1rapl2, Iqgap1, Iqsec1, Iqsec2, Irx3, Itgb1bp1, Kdr, L1cam, Lats1, Ldb1, Lhfpl4, Limch1, Lims1, Lin7a, Lin7b, Lin7c, Lrfn1, Lrfn3, Lrfn4, Lrfn5, Lrp1, Lrp4, Lrrc4b, Lrrc4c, Lrrn1,
Lrrn3, Lrrtm1, Lrrtm2, Lrrtm3, Lrrtm4, Lrtm1, Lrtm2, Lsamp, Lzts1, Lzts3, Macf1, Map1b, Map4k4, Mark1, Mdga1, Mdga2, Mef2c, Mmp14, Musk, Mycbp2, Myh9, Myo1c, Myoc, Nae1, Nckipsd,
Nectin1, Nectin3, Nedd4l, Nedd8, Negr1, Neurl1a, Nlgn1, Nlgn2, Nlgn3, Nphp1, Nphp4, Nrg1, Nrg2, Nrp1, Nrxn1, Nrxn2, Ntm, Ntn1, Ntng2, Ntrk3, Numb, Numbl, Ogt, Opcml, Osbpl3,
Oxt, Oxtr, Palm, Pcdh7, Pdlim5, Pdzd11, Peak1, Phldb2, Pik3r1, Pkp2, Podxl, Poldip2, Ppm1f, Ppp1r9a, Ppp1r9b, Prickle1, Prickle2, Prkaca, Prkca, Prkch, Psd, Pten, Ptk2, Ptk2b, Ptpn1,
Ptpn11, Ptpn13, Ptpra, Ptprd, Ptprj, Ptprs, Pum2, Rab17, Rab40c, Rac1, Rac3, Rap1a, Rap1b, Rap2a, Rapgef1, Rapgef2, Rcc2, Rhoa, Rhod, Rhog, Rnf7, Rnf7l, Robo1, Rock1, Rock2,
Rps6, Rtn4, Rtn4r, S100a10, S1pr2, Samd4, Sdc2, Sdc4, Sema4a, Sema4c, Sema4d, Senp1, Setd5, Sigmar1, Sipa1l1, Six1, Six4, Slc12a5, Slit1, Slit2, Slitrk1, Slitrk2, Slitrk3, Slitrk4, Slitrk5,
Slitrk6, Slk, Smad3, Snai1, Snai2, Snca, Src, Srcin1, Srgap1, Srgap2, Srgap3, Srpx2, St8sia2, Stau2, Syndig1, Tbx5, Tek, Thbs2, Thy1, Tjp1, Tlr2, Tnf, Trim47, Tsc1, Ube2m,
Ube2v2, Ube3b, Usp9x, Vapa, Vcl, Vegfa, Vldlr, Vps35, Vstm5, Wdpcp, Wnt3a, Wnt4, Wnt5a, Wnt7a, Xlr3b, Xlr4b, Zdhhc8

Exact source: GO:1901888
